pulmonary eosinophilia
Xenopus tropicalis, Alliance of Genome Resources disease annotations

A hypereosinophilic syndrome characterized by the accumulation of eosinophils in the lungs.

Identifier: DOID:9498
Synonyms: eosinophilic pneumonia; pulmonary eosinophilias; simple pulmonary eosinophilia; tropical eosinophilic pneumonia
Parent terms: is a lung disease; is a hypereosinophilic syndrome
Evidence codes: IEA electronic annotation

Associated genes (4):
- cxcl9 (C-X-C motif chemokine ligand 9): marker via orthology, IEA based on CXCL10 (Hsa)
- il10 (interleukin 10): marker via orthology, IEA based on IL10 (Hsa)
- adam33 (ADAM metallopeptidase domain 33): marker via orthology, IEA based on ADAM8 (Hsa)
- cxcl10 (C-X-C motif chemokine ligand 10): marker via orthology, IEA based on CXCL10 (Hsa)
